Gene set: Monilethrix
Species: Homo sapiens
Database: Enrichr library Jensen DISEASES
Set type: genes associated with a disease
Resource: http://diseases.jensenlab.org/

Genes (14):
KRT16, LIPH, KRT74, HOXC13, KRT6B, KRT81, KRT2, KRT9, RIPK4, BAG4, KRT83, DSG4, KRT86, KRT6A
